spinal cord development
Homo sapiens, Gene Ontology annotations

The process whose specific outcome is the progression of the spinal cord over time, from its formation to the mature structure. The spinal cord primarily conducts sensory and motor nerve impulses between the brain and the peripheral nervous tissues.

Identifier: GO:0021510
Parent terms: is a animal gross anatomical part developmental process; part of central nervous system development
Child terms with annotated genes: spinal cord patterning (8); cell differentiation in spinal cord (18); dorsal spinal cord development (7); ventral spinal cord development (18); spinal cord ventral commissure morphogenesis (1)
Aspect: biological process
Evidence codes: IEA electronic annotation; IEP expression pattern; ISS sequence or structural similarity

Genes annotated directly (3):
- PKD2 (polycystin 2, transient receptor potential cation channel): involved in, IEP PMID:11891195
- PKD1 (polycystin 1, transient receptor potential channel interacting): involved in, IEP PMID:11891195
- NF1 (neurofibromin 1): involved in, ISS

Genes annotated directly: involved in, ISS; IEA (7):
SOX4, VIT, SOX12, LOXL3, ZPR1, SOX11, DLL1

Genes annotated directly: involved in, IEA (15):
ZIC1 PTBP2 NPFF FOXB1 ACTL6A SRD5A1 PLXDC1 BAG3 SLIT1 EED MPST GRIA1 NEUROG3 NEFL LHX1

Further genes annotated to more specific terms (30):
- MNX1 (motor neuron and pancreas homeobox 1)
- ZC4H2 (zinc finger C4H2-type containing)
- LHX5 (LIM homeobox 5)
- FOXN4 (forkhead box N4)
- ASCL1 (achaete-scute family bHLH transcription factor 1)
- NOTCH1 (notch receptor 1)
- DAB1 (DAB adaptor protein 1)
- GDNF (glial cell derived neurotrophic factor)
- GLI2 (GLI family zinc finger 2)
- SOX13 (SRY-box transcription factor 13)
- SERTM2 (serine rich and transmembrane domain containing 2)
- RELN (reelin)
- SMO (smoothened, frizzled class receptor)
- SOX6 (SRY-box transcription factor 6)
- IFT122 (intraflagellar transport 122)
- VSTM5 (V-set and transmembrane domain containing 5)
- DBX1 (developing brain homeobox 1)
- DRAXIN (dorsal inhibitory axon guidance protein)
- DCTN1 (dynactin subunit 1)
- LMO4 (LIM domain only 4)
- LRP8 (LDL receptor related protein 8)
- PROX1 (prospero homeobox 1)
- TBX20 (T-box transcription factor 20)
- DLL4 (delta like canonical Notch ligand 4)
- ISL1 (ISL LIM homeobox 1)
- MDGA2 (MAM domain containing glycosylphosphatidylinositol anchor 2)
- CHRD (chordin)
- MDGA1 (MAM domain containing glycosylphosphatidylinositol anchor 1)
- PAX6 (paired box 6)
- DAAM2 (dishevelled associated activator of morphogenesis 2)
